touch receptor neuron(WBbt:0005237)
Caenorhabditis elegans, WormEnrichr library Anatomic Associations WormBase 2018

Set type: genes associated with an anatomical structure

Genes (172):
acc-1, acc-4, acp-2, acr-23, aex-6, aha-1, akt-1, akt-2, alr-1, ani-1, anoh-1, ari-1.1, atat-2, avr-14, baz-2, bec-1, C01G6.4, C03A3.3, C50F4.4, cam-1, ccdc-149, cct-2, cct-4, ceh-13, ceh-14,
ceh-20, chdp-1, chhy-1, clec-38, coel-1, crml-1, cysl-1, daf-1, deg-3, degt-1, dgn-1, dlk-1, dop-1, dsh-1, dyn-1, eat-4, egl-2, egl-21, egl-46, egl-5, elp-1, elpc-1, exc-9, fat-1, fat-4,
fbl-1, flp-20, flp-4, flp-8, frpr-4, gab-1, gar-1, goa-1, gpa-16, hlh-14, inx-13, inx-3, inx-7, kal-1, kqt-1, kqt-3, kvs-4, let-7, let-805, lgc-12, lgc-37, lgc-55, lgg-1, lin-14, lin-4,
lin-41, mab-21, madd-2, max-2, mca-3, mec-1, mec-10, mec-12, mec-15, mec-17, mec-18, mec-19, mec-2, mec-3, mec-4, mec-5, mec-6, mec-7, mec-8, mec-9, mfb-1, mig-1, mig-10, mig-2, mig-5,
mir-241, mir-84, mps-1, mpz-1, mtd-1, mua-6, mup-4, nck-1, ncs-7, nid-1, nipi-3, nlp-69, nlp-7, nob-1, nssp-76, pag-3, pat-2, pat-4, pat-6, pdfr-1, pept-3, php-3, pig-1, pkc-1, poml-1,
prde-1, ptl-1, ptrn-1, rfip-1, rhgf-1, rhgf-2, rig-6, riok-1, rpm-1, sam-10, sax-7, scc-1, scrm-3, sdn-1, shw-3, spas-1, srj-45, sto-4, str-33, svh-5, tba-1, tba-2, tba-7, tbb-1, tbb-2,
tiam-1, tig-2, tol-1, top-1, tsp-7, txdc-9, tyra-2, unc-104, unc-2, unc-23, unc-32, unc-36, unc-40, unc-53, unc-62, unc-69, unc-73, unc-8, unc-86, unc-9, vab-1, zyg-8
